GO term: positive regulation of deadenylation-independent decapping of nuclear-transcribed mRNA
Species: Rattus norvegicus
Database: Gene Ontology annotations
Description: Any process that activates or increases the frequency, rate or extent of deadenylation-independent decapping of nuclear-transcribed mRNA.
Identifier: GO:1901835
Synonyms: activation of deadenylylation-independent decapping; positive regulation of deadenylylation-independent decapping; up regulation of deadenylation-independent decapping of nuclear-transcribed mRNA; up regulation of deadenylylation-independent decapping; up-regulation of deadenylation-independent decapping of nuclear-transcribed mRNA; up-regulation of deadenylylation-independent decapping
Parent terms: is a positive regulation of mRNA catabolic process; is a regulation of deadenylation-independent decapping of nuclear-transcribed mRNA
Regulates: positively regulates deadenylation-independent decapping of nuclear-transcribed mRNA
Aspect: biological process
Evidence codes: ISO sequence orthology; ISS sequence or structural similarity

Genes annotated directly (1):
- Zfp36 (zinc finger protein 36): involved in, ISS; ISO
